Compounds and their targets, DGIdb
Organism: Homo sapiens

PMID26815044-Compound-116: TYR (TTD)
PMID26815044-Compound-121: TYR (TTD)
PMID26815044-Compound-124: TYR (TTD)
PMID26815044-Compound-49: TYR (TTD)
PMID26815044-Compound-52: TYR (TTD)
PMID26815044-Compound-93: TYR (TTD)
Resorcinol compound 1: TYR (TTD)
Resorcinol compound 11: TYR (TTD)
Resorcinol compound 27: TYR (TTD)
Resorcinol compound 29: TYR (TTD)
Resorcinol compound 3: TYR (TTD)
Resorcinol compound 30: TYR (TTD)
Resorcinol compound 7: TYR (TTD)
Resorcinol compound 9: TYR (TTD)
Thiazolidine derivative 3: TYR (TTD)
Aromatic hydrazine carboxyimidoamide derivative 5: TYR (TTD)
Benzoic acid linked peptide analog 3: TYR (TTD)
Benzothiazole analog 1: TYR (TTD)
Benzothiazole analog 2: TYR (TTD)
Beta-phenyl-alpha,beta-unsaturated carbonyl derivative 13: TYR (TTD)
Beta-phenyl-alpha,beta-unsaturated carbonyl derivative 2: TYR (TTD)
Beta-phenyl-alpha,beta-unsaturated carbonyl derivative 8: TYR (TTD)
Cyclohexyl carbamate derivative 2: TYR (TTD)
3-(phenoxymethyl) benzylamine derivative 1: TYR (TTD)
3-(phenoxymethyl) benzylamine derivative 3: TYR (TTD)
Monoamine derivative 1: TYR (TTD)
Monoamine derivative 3: TYR (TTD)
PMID26815044-Compound-117: TYR (TTD)
PMID26815044-Compound-123: TYR (TTD)
PMID26815044-Compound-125: TYR (TTD)
PMID26815044-Compound-127: TYR (TTD)
PMID26815044-Compound-47: TYR (TTD)
PMID26815044-Compound-H: TYR (TTD)
Polyhydroxy benzamide derivative 4: TYR (TTD)
Polyhydroxy benzamide derivative 5: TYR (TTD)
Resorcinol compound 15: TYR (TTD)
Resorcinol compound 17: TYR (TTD)
Resorcinol compound 19: TYR (TTD)
Resorcinol compound 20: TYR (TTD)
Resorcinol compound 23: TYR (TTD)
